trimellitic anhydride allergic asthma
Rattus norvegicus, Rat Genome Database disease ontology annotations

An allergic asthma that has allergic trigger trimellitic anhydride.

Identifier: DOID:0040047
Synonyms: allergic asthma to TMA
Parent terms: is a allergic asthma
Evidence codes: ISO sequence orthology

Genes annotated directly (3):
- Trpa1 (transient receptor potential cation channel, subfamily A, member 1): ISO PMID:30716586
- Trpv1 (transient receptor potential cation channel, subfamily V, member 1): ISO PMID:30716586
- Trpv2 (transient receptor potential cation channel, subfamily V, member 2): ISO PMID:30716586
